GO term: negative regulation of endothelial cell chemotaxis to fibroblast growth factor
Species: Macaca mulatta
Database: Gene Ontology annotations
Description: Any process that stops, prevents or reduces the frequency, rate or extent of endothelial cell chemotaxis to fibroblast growth factor.
Identifier: GO:2000545
Parent terms: is a negative regulation of cell chemotaxis to fibroblast growth factor; is a regulation of endothelial cell chemotaxis to fibroblast growth factor; is a negative regulation of endothelial cell chemotaxis
Regulates: negatively regulates endothelial cell chemotaxis to fibroblast growth factor
Aspect: biological process
Evidence codes: IEA electronic annotation

Genes annotated directly (1):
- CXCL13 (C-X-C motif chemokine ligand 13): involved in, IEA
